Organism: Saccharomyces cerevisiae S288C
Source: Saccharomyces Genome Database phenotype annotations

Genes whose perturbation gives this phenotype (3):
- PDR17 (phosphatidylinositol transporter): null, classical genetics, gradient plate assay PMID:20016005
- YAP1 (DNA-binding transcription factor YAP1): null, heterozygous diploid PMID:8182076
- SML1 (ribonucleotide reductase inhibiting protein SML1): null, systematic mutation set PMID:22771327

Phenotype: resistance to chemicals: decreased (cadmium sulfate)
Parent terms: is a resistance to chemicals: decreased
